Disease: Adenomatous Polyposis Coli
Species: Homo sapiens
Database: DisGeNET, curated associations
UMLS: C0032580
Class: Neoplastic Process

Associated genes (17):
- APC (APC regulator of Wnt signaling pathway): score 1.00; CTD, GENOMICS_ENGLAND, UNIPROT; 24 papers
- MUTYH (mutY DNA glycosylase): score 0.60; CTD, GENOMICS_ENGLAND; 1 papers
- MCC (MCC regulator of Wnt signaling pathway): score 0.40; CTD; 1 papers
- PTGS2 (prostaglandin-endoperoxide synthase 2): score 0.40; CTD; 1 papers
- TTR (transthyretin): score 0.40; GENOMICS_ENGLAND; 2 papers
- EGFR (epidermal growth factor receptor): score 0.37; CTD; 1 papers
- NTHL1 (nth like DNA glycosylase 1): score 0.36; CTD; 1 papers
- MSH3 (mutS homolog 3): score 0.35; CTD; 0 papers
- FMO3 (flavin containing dimethylaniline monoxygenase 3): score 0.33; CTD; 1 papers
- AKT1 (AKT serine/threonine kinase 1): score 0.32; CTD; 1 papers
- GREM1 (gremlin 1, DAN family BMP antagonist): score 0.32; CTD; 1 papers
- CD44 (CD44 molecule (IN blood group)): score 0.31; CTD; 1 papers
- CYP26A1 (cytochrome P450 family 26 subfamily A member 1): score 0.31; CTD; 1 papers
- F5 (coagulation factor V): score 0.30; CTD; 1 papers
- ITIH4 (inter-alpha-trypsin inhibitor heavy chain 4): score 0.30; CTD; 1 papers
- SOD2 (superoxide dismutase 2): score 0.30; CTD; 1 papers
- LRG1 (leucine rich alpha-2-glycoprotein 1): score 0.30; CTD; 1 papers
